# BL3121 (SMEK1)

Organism: Homo sapiens
Source: Harmonizome dataset NURSA Protein Complexes
Set type: protein complex
Association: protein-protein complex associations by identification of protein in complex recovered using IP-MS
Measurement: protein complex by immuno-precipitation followed by mass spectrometry

Genes (315):
RAD17, PLIN3, TUBB7P, RFC2, HEXIM1, ARID2, NANS, MAEA, SNRPD2, ADD1, UBA1, YWHAQ, PKM, CCT4, ENO3, PRPF19, ANXA2, EEF1A1, ACTL6A, SEPTIN2, SNRPF, RFC4, ABTB2, DNPEP, HSPA5,
TPR, PSMB6, EXOSC10, CKAP5, TKT, GID8, PPP4R2, PPP2CA, RANBP9, UBA52, HIRA, PDIA3, ZNF30, SYMPK, POP1, SF3B6, NME1-NME2, FKBP4, U2AF2, ELOB, HSPA8, TOP1, EIF4G1, TRIM28, SNRPE,
TARDBP, SF3A1, SF3A3, PGK1, HSPB1, DHX38, CSNK2A2, ILF2, CAPG, USP39, PSME2, SF3B1, RUVBL1, RAD50, MRE11, S100A11, KMT2A, RPS8, KNSTRN, RANBP10, NUDC, SNRNP200, UBN2, HSPA1B, ZMYND8,
DSG1, PLRG1, SMARCA5, WDR26, ADD3, PSMA3, HNRNPD, DNM2, XPO1, ANLN, ACTB, PRPF8, TACC3, TCOF1, PCBP2, CTNNBL1, SF3B2, NOLC1, S100A9, HNRNPF, SF3B5, USP28, PRKDC, KPNB1, HSPA9,
HDLBP, UBN1, FLNA, COPA, ACTC1, MSH6, MAGED2, EEF2, RAVER1, TAGLN3, EIF2S1, KCTD16, TUBA1B, CDC5L, PFDN5, HNRNPM, CCT6A, PGAM4, NAT10, MATR3, ACTG2, C4B, HNRNPU, RPS4X, POLR1A,
TAF6, PSMB5, EP400, PARP1, DDB1, SMC1A, CCT2, DDX42, CCNT1, POLDIP3, CNOT1, HSP90AB1, TUBB6, ELOC, YWHAG, SET, RFC1, PSMC6, ECHDC1, RPLP1, SMARCC2, VIM, CEP170, ST13, RBM39,
EFTUD2, KARS1, ACTG1, SNRPD3, SNRPA1, PUF60, DIDO1, SF3B4, CCDC6, MTREX, RPRD2, SUPT5H, RFC5, EEF1A2, RPS14, TPI1, H2BC10, TP53BP1, DCD, ACIN1, FEN1, HRNR, TBCA, EEF1E1, BCAS2,
CRBN, SNRPB2, PFN1, CLIC1, DDX23, TAF10, H2AC7, H2AC8, CCT3, NUP153, LMNA, RPL11, RIF1, RPL7A, TOP2A, EXOSC9, IQGAP1, GTF2I, NUMA1, GTF3C2, EEF1G, FASN, PARP3, PSMD2, EPRS1,
TUBA1C, RUVBL2, PRPF40A, PSMA1, LOC100130283, HSPA2, LDHA, TXN, SNRNP40, SEC16A, YWHAZ, SLC4A1AP, PBRM1, SFN, CLASP2, SUMO2, ARMC8, ENO1, GTF3C4, HSPA6, PTBP1, RBM25, RRM2B, SMC3, TRIM21,
RPS27A, TUBAL3, CALML5, HSP90AA1, LDHB, RBM15, GAPDH, DDX46, CDK9, EIF4ENIF1, DDX52, PCBP1, NXF1, TUBB, TUBA3E, PRDX6, PGK2, PRDX1, S100A6, KIFC1, GNGT1, MKI67, RBM10, ANP32B, CSTA,
SEPTIN7, EIF4A3, HSPD1, CHD1, DLAT, DYNC1H1, RPL7, PRPF6, RFC3, STMN1, U2AF1, SEPTIN9, ELOA, PCMT1, CWC15, CSE1L, POLR1G, NCOR1, RMND5A, SRP14, H4C16, PPIA, GPI, HSPA1L, PSMA4,
YWHAB, RACGAP1, PPP4R3A, TRRAP, NPM1, SNRPN, SNRPG, RPL19, RPL26L1, ALDOA, SNRPD1, HNRNPK, SCAF4, RPL13, COASY, TRIP13, SMARCA4, NUP93, RPL8, PPP4C, TUBB4B, CSNK2A1, PDCD5, LYZ, TOP2B,
DDX39A, RPS3, POLR1F, AHNAK, SF3B3, SP1, PPP4R3B, TCP1, TUBB2A, DSP, RBM28, COPZ1, CCT5, RPP30, MDC1
